Organism: Homo sapiens
Source: Harmonizome dataset PFOCR Pathway Figure Associations 2024
Set type: pathway
Association: protein-pathway associations extracted from figures in published literature
Measurement: association by literature curation

Genes (20):
- SYNE2 (spectrin repeat containing nuclear envelope protein 2)
- RFC5 (replication factor C subunit 5)
- SMC4 (structural maintenance of chromosomes 4)
- FEN1 (flap structure-specific endonuclease 1)
- NEK9 (NIMA related kinase 9)
- MCM8 (minichromosome maintenance 8 homologous recombination repair factor)
- MSH6 (mutS homolog 6)
- SUPT16H (SPT16 homolog, facilitates chromatin remodeling subunit)
- NASP (nuclear autoantigenic sperm protein)
- SMARCC2 (SWI/SNF related BAF chromatin remodeling complex subunit C2)
- SMC1A (structural maintenance of chromosomes 1A)
- SMC3 (structural maintenance of chromosomes 3)
- MCM2 (minichromosome maintenance complex component 2)
- CCND1 (cyclin D1)
- RFC2 (replication factor C subunit 2)
- MCM4 (minichromosome maintenance complex component 4)
- MCM5 (minichromosome maintenance complex component 5)
- MSH2 (mutS homolog 2)
- NCAPD2 (non-SMC condensin I complex subunit D2)
- SRRM2 (serine/arginine repetitive matrix 2)

Set: PMC2810358__F2
Comparative protein profiling reveals minichromosome maintenance (MCM) proteins as novel potential tumor markers for meningiomas (Pathway Figure Optical Character Recognition, )
Study: PMC2810358
Link: https://pfocr.wikipathways.org/figures/PMC2810358__F2.html
